Organism: Homo sapiens
Source: Enrichr library DisGeNET
Set type: genes associated with a disease
Resource: https://www.disgenet.org

Genes (11):
PDE11A ARMC5 POMC CYP11B1 IGF2 GNAS GATA4 MEN1 FH PRKAR1A TP53

Gene set: Adrenocortical hyperplasia
